SFTPC (Homo sapiens): relations recorded in curated interaction databases

SFTPC interacts with ABCA2 (BioGRID) [PMID 33961781]; ABHD12 (BioGRID) [PMID 33961781]; ADAM10 (BioGRID) [PMID 33961781]; ADAM15 (BioGRID) [PMID 33961781]; ADAM19 (BioGRID) [PMID 33961781]; ADAM21 (BioGRID) [PMID 33961781]; ADAM9 (BioGRID) [PMID 33961781]; ADGRA3 (BioGRID) [PMID 33961781]; ADGRF1 (BioGRID) [PMID 33961781]; ADGRG1 (BioGRID) [PMID 33961781]; AGPAT1 (BioGRID) [PMID 33961781]; APBB2 (BioGRID) [PMID 33961781]; APLP2 (BioGRID) [PMID 33961781]; ART5 (BioGRID) [PMID 33961781]; ASIC1 (BioGRID) [PMID 33961781]; ATP6AP2 (BioGRID) [PMID 33961781]; ATP6V0A2 (IntAct/BioGRID) [PMID 28514442]; ATRN (BioGRID) [PMID 33961781]; B3GAT3 (BioGRID) [PMID 33961781]; B3GNT2 (BioGRID) [PMID 33961781]; B3GNT3 (BioGRID) [PMID 33961781]; B4GALNT1 (BioGRID) [PMID 33961781]; B4GALT3 (BioGRID) [PMID 33961781]; BMI1 (IntAct/BioGRID) [PMID 28514442, 33961781]; BSCL2 (IntAct/BioGRID) [PMID 32296183].
SFTPC interacts with C1QL4 (BioGRID) [PMID 33961781]; CACNA2D2 (BioGRID) [PMID 33961781]; CADM4 (BioGRID) [PMID 33961781]; CBX6 (IntAct/BioGRID) [PMID 28514442, 33961781]; CBX8 (IntAct/BioGRID) [PMID 28514442, 33961781]; CD151 (BioGRID) [PMID 33961781]; CD200R1 (IntAct/BioGRID) [PMID 32296183]; CD79A (IntAct/BioGRID) [PMID 32296183]; CELSR1 (BioGRID) [PMID 33961781]; CEMIP2 (BioGRID) [PMID 33961781]; CHPF2 (BioGRID) [PMID 33961781]; CHST12 (BioGRID) [PMID 33961781]; CILP2 (BioGRID) [PMID 33961781]; CLDN5 (IntAct/BioGRID) [PMID 32296183]; CLPTM1 (BioGRID) [PMID 33961781]; CLPTM1L (BioGRID) [PMID 33961781]; CLSTN3 (BioGRID) [PMID 33961781]; CNNM2 (BioGRID) [PMID 33961781]; CNNM3 (BioGRID) [PMID 33961781]; CNNM4 (BioGRID) [PMID 33961781]; CNTNAP1 (BioGRID) [PMID 33961781]; CNTNAP3 (BioGRID) [PMID 33961781]; CNTNAP3B (BioGRID) [PMID 33961781]; CPLX4 (IntAct/BioGRID) [PMID 32296183]; CREB3 (IntAct/BioGRID) [PMID 25910212].
SFTPC interacts with CRLF1 (BioGRID) [PMID 33961781]; CXCL9 (IntAct/BioGRID) [PMID 25416956, 31515488, 32296183]; DAG1 (BioGRID) [PMID 33961781]; DCBLD2 (BioGRID) [PMID 33961781]; DGCR2 (BioGRID) [PMID 33961781]; DNAJB9 (BioGRID) [PMID 18400946]; DNAJC10 (BioGRID) [PMID 18400946]; DNAJC16 (BioGRID) [PMID 33961781]; DNAJC3 (BioGRID) [PMID 33961781]; ECE1 (BioGRID) [PMID 33961781]; EGFR (BioGRID) [PMID 33961781]; EIF2AK3 (IntAct/BioGRID) [PMID 28514442, 33961781]; ENTPD2 (BioGRID) [PMID 33961781]; ENTPD6 (BioGRID) [PMID 33961781]; EPHA1 (BioGRID) [PMID 33961781]; ERVMER34-1 (BioGRID) [PMID 33961781]; EXT2 (BioGRID) [PMID 33961781]; F10 (BioGRID) [PMID 33961781]; FAM209A (IntAct/BioGRID) [PMID 32296183]; FAM234A (BioGRID) [PMID 33961781]; FGFR1 (BioGRID) [PMID 33961781]; FNDC9 (IntAct/BioGRID) [PMID 32296183]; FUT11 (BioGRID) [PMID 33961781]; FZD6 (BioGRID) [PMID 33961781]; GALNT2 (BioGRID) [PMID 33961781].
SFTPC interacts with GALNT5 (BioGRID) [PMID 33961781]; GALNT6 (BioGRID) [PMID 33961781]; GJA8 (IntAct/BioGRID) [PMID 32296183]; GLB1L2 (BioGRID) [PMID 33961781]; GLT8D1 (BioGRID) [PMID 33961781]; GOLM1 (IntAct/BioGRID) [PMID 32296183]; GPR152 (IntAct/BioGRID) [PMID 32296183]; GPX8 (IntAct/BioGRID) [PMID 32296183, 33961781]; HAPLN3 (BioGRID) [PMID 33961781]; HFE (BioGRID) [PMID 33961781]; HLA-DPB1 (BioGRID) [PMID 33961781]; HLA-DQB1 (BioGRID) [PMID 33961781]; HLA-DRB3 (BioGRID) [PMID 33961781]; HLA-E (BioGRID) [PMID 33961781]; HLA-F (BioGRID) [PMID 33961781]; HLA-H (BioGRID) [PMID 33961781]; HPN (IntAct/BioGRID) [PMID 32296183]; HS6ST2 (BioGRID) [PMID 33961781]; HSPA5 (BioGRID) [PMID 18400946, 33961781]; HYAL2 (BioGRID) [PMID 33961781]; ICAM3 (IntAct/BioGRID) [PMID 32296183]; IDUA (BioGRID) [PMID 33961781]; IFNGR2 (IntAct/BioGRID) [PMID 32296183]; IGF1R (BioGRID) [PMID 33961781]; IL27RA (BioGRID) [PMID 33961781].
SFTPC interacts with ITFG1 (BioGRID) [PMID 33961781]; ITGA2 (BioGRID) [PMID 33961781]; ITGA3 (BioGRID) [PMID 33961781]; ITGA5 (BioGRID) [PMID 33961781]; ITGA6 (BioGRID) [PMID 33961781]; ITGA7 (BioGRID) [PMID 33961781]; ITGAV (BioGRID) [PMID 33961781]; KCTD17 (BioGRID) [PMID 33961781]; KIAA2013 (BioGRID) [PMID 33961781]; KLRC1 (IntAct/BioGRID) [PMID 32296183]; LACTB (BioGRID) [PMID 33961781]; LARGE2 (BioGRID) [PMID 33961781]; LMF1 (BioGRID) [PMID 33961781]; LMNA (BioGRID) [PMID 24623722]; LNPEP (BioGRID) [PMID 33961781]; LRFN1 (BioGRID) [PMID 33961781]; LRFN3 (BioGRID) [PMID 33961781]; LRIG2 (BioGRID) [PMID 33961781]; LRRC24 (BioGRID) [PMID 33961781]; LRRN2 (BioGRID) [PMID 33961781]; LSMEM2 (IntAct/BioGRID) [PMID 32296183]; MAN2A1 (BioGRID) [PMID 33961781]; MBTPS1 (BioGRID) [PMID 33961781]; MEGF8 (BioGRID) [PMID 33961781]; MET (BioGRID) [PMID 33961781].
SFTPC interacts with METRN (BioGRID) [PMID 33961781]; METRNL (BioGRID) [PMID 33961781]; MFAP3 (IntAct/BioGRID) [PMID 28514442, 33961781]; MFGE8 (BioGRID) [PMID 33961781]; MGAT5 (BioGRID) [PMID 33961781]; MGRN1 (BioGRID) [PMID 33961781]; MMP15 (BioGRID) [PMID 33961781]; MPZL1 (IntAct/BioGRID) [PMID 28514442, 33961781]; MPZL2 (BioGRID) [PMID 33961781]; MR1 (BioGRID) [PMID 33961781]; MSLN (BioGRID) [PMID 33961781]; MST1R (BioGRID) [PMID 33961781]; MUC1 (IntAct/BioGRID) [PMID 32296183]; MYORG (BioGRID) [PMID 33961781]; NEDD4 (BioGRID) [PMID 19366705]; NLGN2 (BioGRID) [PMID 33961781]; NMU (BioGRID) [PMID 33961781]; NOMO1 (BioGRID) [PMID 33961781]; NOMO3 (BioGRID) [PMID 33961781]; NPTXR (BioGRID) [PMID 28514442, 33961781]; P4HTM (BioGRID) [PMID 33961781]; PAM (BioGRID) [PMID 33961781]; PDZK1IP1 (IntAct/BioGRID) [PMID 32296183]; PHC2 (IntAct/BioGRID) [PMID 28514442, 33961781]; PHC3 (BioGRID) [PMID 33961781].
SFTPC interacts with PLAU (BioGRID) [PMID 33961781]; PLXNA1 (BioGRID) [PMID 33961781]; PLXNA3 (BioGRID) [PMID 33961781]; PLXNB2 (BioGRID) [PMID 33961781]; PLXND1 (BioGRID) [PMID 33961781]; POM121 (BioGRID) [PMID 33961781]; POM121C (BioGRID) [PMID 33961781]; POMGNT1 (BioGRID) [PMID 33961781]; POMGNT2 (BioGRID) [PMID 33961781]; PON2 (BioGRID) [PMID 33961781]; PQBP1 (BioGRID) [PMID 19366705]; PRF1 (BioGRID) [PMID 33961781]; PRSS8 (BioGRID) [PMID 33961781]; PTGFRN (BioGRID) [PMID 33961781]; PTGS1 (BioGRID) [PMID 33961781]; PVR (IntAct/BioGRID) [PMID 32296183, 33961781]; QSOX1 (BioGRID) [PMID 33961781]; RDH11 (BioGRID) [PMID 33961781]; RNF149 (BioGRID) [PMID 33961781]; ROR2 (BioGRID) [PMID 33961781]; SCARB1 (IntAct/BioGRID) [PMID 28514442, 33961781]; SCARF2 (IntAct/BioGRID) [PMID 28514442, 33961781]; SCNN1A (BioGRID) [PMID 33961781]; SEC22A (IntAct/BioGRID) [PMID 25416956, 32296183]; SEC61G (IntAct/BioGRID) [PMID 25416956].
SFTPC interacts with SEL1L3 (BioGRID) [PMID 33961781]; SEMA4B (BioGRID) [PMID 33961781]; SEMA4C (BioGRID) [PMID 33961781]; SEMA4G (BioGRID) [PMID 33961781]; SEMA6B (BioGRID) [PMID 33961781]; SEZ6L2 (BioGRID) [PMID 33961781]; SHISAL1 (BioGRID) [PMID 33961781]; SIGLEC9 (IntAct/BioGRID) [PMID 32296183]; SLC39A4 (BioGRID) [PMID 33961781]; SMIM3 (IntAct/BioGRID) [PMID 25910212]; ST14 (BioGRID) [PMID 33961781]; STIM1 (BioGRID) [PMID 33961781]; STIM2 (BioGRID) [PMID 33961781]; SUN1 (BioGRID) [PMID 33961781]; SUN2 (BioGRID) [PMID 33961781]; SUSD1 (BioGRID) [PMID 33961781]; SYNE4 (IntAct/BioGRID) [PMID 25416956, 25910212]; TACSTD2 (BioGRID) [PMID 33961781]; TAPBP (BioGRID) [PMID 33961781]; TCTN3 (BioGRID) [PMID 33961781]; TGFBR1 (BioGRID) [PMID 33961781]; TM9SF2 (BioGRID) [PMID 33961781]; TMEM106C (IntAct/BioGRID) [PMID 32296183]; TMEM131 (BioGRID) [PMID 33961781]; TMEM131L (BioGRID) [PMID 33961781].
SFTPC interacts with TMEM139 (IntAct/BioGRID) [PMID 32296183]; TMEM30A (BioGRID) [PMID 33961781]; TMEM30B (IntAct/BioGRID) [PMID 32296183]; TMEM43 (BioGRID) [PMID 33961781]; TMEM59 (BioGRID) [PMID 33961781]; TMEM59L (BioGRID) [PMID 33961781]; TMEM67 (BioGRID) [PMID 19815549, 33961781]; TMEM79 (IntAct/BioGRID) [PMID 25416956, 25910212, 26871637, 31515488, 32296183]; TMEM87A (BioGRID) [PMID 33961781]; TMPRSS2 (IntAct/BioGRID) [PMID 32296183]; TNFSF9 (BioGRID) [PMID 33961781]; TOR1AIP2 (BioGRID) [PMID 33961781]; TOR1B (BioGRID) [PMID 33961781]; TOR4A (BioGRID) [PMID 33961781]; TTC13 (BioGRID) [PMID 33961781]; TTC17 (BioGRID) [PMID 33961781]; UGT8 (BioGRID) [PMID 33961781]; UXS1 (BioGRID) [PMID 33961781]; VCP (BioGRID) [PMID 19815549]; WWP1 (BioGRID) [PMID 19366705]; WWP2 (BioGRID) [PMID 19366705].